Organism: Homo sapiens
Source: Harmonizome dataset DISEASES Experimental Gene-Disease Association Evidence Scores
Set type: disease
Association: gene-disease associations by integrating evidence from experimental studies
Measurement: genetic association by data aggregation from genome-wide association and other genetic association studies

Genes (8):
SGPP1 CERS4 ATP10D SPTLC3 FADS3 CLN8 ADRB1 NTRK3

Gene list: lysosomal storage disease
An inherited metabolic disorder that involve an abnormal accumulation of substances inside the lysosome resulting from defects in lysosomal function. (Human Disease Ontology, DOID_3211)
